Organism: Homo sapiens
Source: ChEA3 tissue library, urinary
Content: genes co-expressed with the factor in samples of this tissue

Co-expressed genes (300):
ZIC2 URB2 JPH1 FOXB1 INSM1 ATP1A3 MAPK8IP2 LRFN1 EPHA8 RSPH6A ISL2 SOCS7 RAB39A ACTMAP GNG13 ZNF703 IGF2BP1 HASPIN TBPL2 SMIM45 RBM20 RPL4P5 AEN MNX1 ZNF598
HRK LSM11 NBPF17P FKBP4P6 WBP1LP6 FOXO3B RP11-2C24.5 PRR18 NXT1P1 JPH3 KCNJ11 CTB-33G10.1 AC002069.5 RP11-90H3.1 HMX1 EEF1A1P2 SLC25A1P3 ADIPOR1P2 EIF4A1P7 NPM1P14 PKD1P6 FSCN1P1 SLC35F1 LHFPL4 ESRRAP1
GBP1P1 ZBTB39 EDC3 BEND4 GBX2 FAM90A14 PKNOX2 GJD2 GTPBP3 P2RY11 RP5-1107A17.2 KIF26A MIEF1 ADNP2 FEM1AP2 ZNF574 RPL7AP73 KRT18P17 TUBBP1 TMEM105 AC009299.5 PBX2P1 RNPS1P1 NPTX1 TLX3
ADAM29 TWNK NOXO1 AC003006.7 ZNF536 CEP57L1P1 RP11-41L14.1 EIF4E1B BICC1 LINC02693 RP11-627K11.1 GPR27 RPS2P45 RP11-578F21.10 AC037459.4 FAXC E2F2 CICP20 XRCC6P2 NLE1 RP11-710M11.1 PFAS CTD-2033A16.2 DNAJB5P1 GSC2
PPM1E GEMIN4 GAPDHP2 LINGO1 LMTK1 NBPF13P HNRNPFP1 RP11-395C17.1 AC006538.4 RPL7P54 KSR1P1 HERC2P10 RPL27AP5 TUBB8P4 RP11-261C10.8 AJM1 RP11-476M19.1 RASL10B SP9 CERS1 HMGB1P48 CNNM1 PRELID3BP6 AC093698.1 ESPL1
EEF1GP5 RP3-347M6.2 CTD-2571E19.3 FCGR2A METTL8P1 VRK3 ACTBP8 ZNF282 RND2 PPP1R26P1 RP11-227D13.2 NTN3 RPS26P28 ICAM4 RPS2P52 NUDT19 HMGB2P1 RPS24P13 LRP3 RPSAP46 TRIM65 FOXR1 DMBX1 SLC30A10 EEF1A1P8
AP000354.2 RPL5P7 NF1P5 TLX1 PHB1P11 RP11-424C20.2 MBD3 SF3B3 FZD9 RP1-309K20.6 MED15P9 GPM6B GUCA1B RPL7AP11 NALF2 CASKIN1 MSX2P1 AC098826.4 SKI RP11-889L3.1 CDC20P1 GTF3C4 H2AC3P KIF4B RP11-561B11.1
RP11-125H8.1 PELP1 RPS2P6 YY1 ZNF807P UBL4B HSPA8P8 DPF1 ARSK RP11-296L22.7 RP3-469D22.1 RPSAP4 LRFN3 MKNK2P1 CTD-2375G15.1 FAM90A5 CACNA1A CDC42SE1 NKX2-4 BSN RP11-296P7.4 PDCD6IPP2 ZNF530 SDK2 GAREM2
CCDC166 ERICH3 CENPV ETF1P1 NOA1 CICP9 CAPN15 BCOR KBTBD6 SCAND3 AC012354.8 KIF5A PHB1P3 MAP3K10 RCC2P7 CTD-2547L16.3 PRRC2A RP5-1128N12.2 WDCP POM121L3P ELK2AP SETP14 EN2 SLAIN1 LRRC47
RPL9P18 MRPS21P6 RIMS4 PIEZO1P2 GPR63 PHF13 RP11-12D5.5 RP11-356O22.4 FAM90A8 ACTG1P16 ZC3H4 SDE2 TAF5L RP11-254A17.1 SEPTIN7P4 DHX33 EXTL3 RP6-186E3.1 DHX37 ZNF687 HIC2 CYP3A43 RP11-166J5.1 LRRC37A9P TICRR
AUNIP KCNG3 XRCC3 AIRIM SCAF1 RP11-552E4.2 AMH SCML2 AC002310.13 SEPTIN7P5 AC090958.1 RP11-206P5.2 TEX22 RP11-377D9.1 ARHGEF39 RP11-463C8.4 RP11-274J15.2 RP11-278L15.6 TCAF1P1 PAICSP6 HSP90AA2P RPL32P31 ZFP64P1 AC003002.4 ZFP64
KMT2B MSH6 NR6A1 TNRC18P3 CHCHD2P6 ADD2 HNRNPCL3 RPL3P10 RP3-337H4.6 NOC2L CCT6P4 CSPG5 ASB6 NHP2P2 POM121L4P POM121L8P AL050303.12 MKRN4P ENTR1 ADAM11 KIF1A GDAP1L1 TLE3 LA16C-431H6.6 ALX4

Transcription factor: FOXI3 (forkhead box I3)
